# UACAUAC

Organism: Rattus norvegicus
Source: miEAA, miRBase Seed family mature

microRNAs (1):
- rno-miR-466b-3p
